Organism: Homo sapiens
Source: Harmonizome dataset GeneRIF Biological Term Annotations
Set type: biological term
Association: gene-biological term associations from literature-supported statements describing functions of genes
Measurement: association by literature curation

Genes (37):
- IL17A (interleukin 17A)
- BIRC5 (baculoviral IAP repeat containing 5)
- DST (dystonin)
- FCGR3A (Fc gamma receptor IIIa)
- VCAM1 (vascular cell adhesion molecule 1)
- MPO (myeloperoxidase)
- ITGB4 (integrin subunit beta 4)
- CXCL8 (C-X-C motif chemokine ligand 8)
- CD22 (CD22 molecule)
- TGFB1 (transforming growth factor beta 1)
- COL17A1 (collagen type XVII alpha 1 chain)
- FCGR2A (Fc gamma receptor IIa)
- ITGB3 (integrin subunit beta 3)
- COL7A1 (collagen type VII alpha 1 chain)
- TP53 (tumor protein p53)
- TGFB2 (transforming growth factor beta 2)
- ITGB1 (integrin subunit beta 1)
- KRT1 (keratin 1)
- CCL1 (C-C motif chemokine ligand 1)
- ICAM1 (intercellular adhesion molecule 1)
- SOD3 (superoxide dismutase 3)
- CXCL1 (C-X-C motif chemokine ligand 1)
- KRT10 (keratin 10)
- DSG3 (desmoglein 3)
- TGFB3 (transforming growth factor beta 3)
- FCGR3B (Fc gamma receptor IIIb)
- SELL (selectin L)
- CCL26 (C-C motif chemokine ligand 26)
- HLA-DRB1 (major histocompatibility complex, class II, DR beta 1)
- CRH (corticotropin releasing hormone)
- SELE (selectin E)
- IL33R (interleukin 33 receptor)
- MIF (macrophage migration inhibitory factor)
- MMP9 (matrix metallopeptidase 9)
- CDKN1A (cyclin dependent kinase inhibitor 1A)
- HLA-DQB1 (major histocompatibility complex, class II, DQ beta 1)
- PLG (plasminogen)

Gene set: bullous
